Organism: Mus musculus
Source: Gene Ontology annotations
Aspect: biological process
Evidence codes: IBA biological aspect of ancestor; IEA electronic annotation; ISO sequence orthology

Genes annotated directly (4):
- Kpna2 (karyopherin subunit alpha 2): involved in, ISO
- Rrp8 (ribosomal RNA processing 8): involved in, IBA; IEA; ISO
- Sirt1 (sirtuin 1): involved in, IEA; ISO
- Suv39h1 (suppressor of variegation 3-9 1): involved in, IEA; ISO

Further genes annotated to more specific terms (1):
Srf

GO term: regulation of transcription by glucose
Any process involving glucose that modulates the frequency, rate or extent or transcription.
Identifier: GO:0046015
Parent terms: is a regulation of DNA-templated transcription
Child terms with annotated genes: positive regulation of transcription by glucose (1)
